Phenotype: decreased protein localization to nuclear envelope during vegetative growth
Species: Schizosaccharomyces pombe
Database: PomBase single-locus phenotype annotations
Description: A cell phenotype observed in the vegetative growth phase of the life cycle in which the localization of a protein to the nuclear envelope is decreased.
Identifier: FYPO:0007073
Synonyms: decreased protein localisation to nuclear envelope during vegetative growth; reduced protein localization to nuclear envelope during vegetative growth
Parent terms: is a abnormal protein localization to nuclear envelope during vegetative growth

Genes whose perturbation gives this phenotype (1):
- bqt4 (integral nuclear inner membrane protein Bqt4): bqt4-C394-432 (partial_amino_acid_deletion, Not assayed or wild type, microscopy) PMID:37694715; bqt4-C414-432 (partial_amino_acid_deletion, Not assayed or wild type, microscopy) PMID:37694715
